MP_ABNORMAL_RENAL_SODIUM_ION_TRANSPORT
Mus musculus, MSigDB 2026.2.Mm, Mammalian Phenotype Ontology

any anomaly in the directed movement of sodium ions (Na+) by the kidney

Exact source: MP:0011442

Members (7):
- Clcnkb (chloride channel, voltage-sensitive Kb)
- Cldn2 (claudin 2)
- Cyp4a10 (cytochrome P450, family 4, subfamily a, polypeptide 10)
- Nppa (natriuretic peptide type A)
- Nr3c2 (nuclear receptor subfamily 3, group C, member 2)
- Sgk1 (serum/glucocorticoid regulated kinase 1)
- Slc12a3 (solute carrier family 12, member 3)
